ZNF407 (zinc finger protein 407)
Homo sapiens, ChEA3 tissue library, breast

Content: genes co-expressed with the factor in samples of this tissue

Co-expressed genes (300):
BIRC6, ASH1L, ALMS1, ZNF460, INO80D, VPS13D, BLTP1, WDFY3, SMG1P1, SETX, SMG1, PRR14L, VPS13C, USP34, HERC1, SMG1P3, MGA, AC092881.1, DMXL1, TAS2R13, VPS13B, CEP192, FRYL, RELCH, NF1,
UTRN, ZBTB37, CEP350, THADA, TRIP12, MACF1, WDR7, PSMD10P1, LRBA, PIKFYVE, ATAD2B, TAOK1, VPS13A, USF3, ZNF81, RANBP2, ZFX, SYNE2, PHC3, DOP1A, MDN1, RALGAPA1, TULP4, MCM9, APC,
TMEM14EP, SHPRH, ERCC6L2, MYO9A, HELZ, NIN, UBR3, BMPR2, ATR, HIVEP1, ZBED6, NOTCH2NLA, XRN1, ARID1B, TAS2R64P, ATM, RP11-274B21.1, PATJ, ANKRD17, TAS2R50, RP11-767L7.2, MAP3K2, DICER1, ZNF451, LATS1,
SPG11, RIF1, ASXL2, FNIP1, RNF169, UBN2, VCPIP1, ELK4, CPLANE1, NHLRC2, RP11-95J11.1, ARID2, CLOCK, DMXL2, EDDM3CP, RLIM, SCAF11, PTAR1, AKAP11, HEATR5B, DGKH, LTN1, SMCHD1, ZNF33A, USP24,
USP15, TET2, ERBIN, PHF3, HAPSTR1, REV3L, RBM12B, RP11-1023L17.1, RP11-17E4.1, ICE1, RICTOR, PTPN4, CLASP2, TAF1, NFAT5, SCAF8, BRWD1, AFF4, ATF7IP, MKLN1, KMT2C, TIGD1, ITPR2, SETD2, USP9X,
LNPEP, PIK3C2A, RP11-453N18.1, NIPBL, ZNF91, MIB1, DYNC2H1, RAPGEF2, UGGT1, ZNF292, PFN1P2, ZNF507, SMG1P4, NSD1, LPP, RIC1, AC096921.2, RP11-680L20.1, RO60, CCSER1, ZNF708, NR2C2, MON2, HECTD1, MDM4,
ZNF587B, CREB1, RP11-39E3.5, ZNF254, CTD-2339M3.1, ZNF518A, KIAA0825, RP11-506H20.2, TAS2R30, PRDX3P4, DYRK1A, B3GALT2, BMP2KL, ASCC3, RREB1, ATG2B, DNAJC13, RP11-311B14.1, BMS1P2, RPS29P22, ZZZ3, AP000769.1, ZNF644, MTRNR2L8, RP11-473O4.1,
CHD9, RP11-767L7.1, MARCHF1, KDM4C, TASOR, UBR4, USP25, TAS2R18P, POMK, RP11-277I20.2, KIDINS220, ATXN7, TRAPPC8, ZC3H11A, GPATCH2L, COX5BP3, ZMYM4, SP3, EPS15, AQR, OTULIN, SFT2D2, FBXL4, ZBTB24, DIP2C-AS1,
KMT2A, LYST, PRKDC, GNRHR, MRTFB, USP37, LRP6, TRPS1, SPICE1, CDC42EP3P1, DDX6, RP1-224A6.8, DNAJB14, KDM3B, KLHL11, B4GALNT2, AKAP13, AC003989.4, HIPK3, ZDHHC21, LRIG2, LCOR, SSH2, ADGRV1, TNKS,
ZFYVE16, DDX3P1, BTAF1, INTS6, STAG1, CCNT2, N4BP2L2, TAS2R31, ZNF106, ERCC6, MYSM1, GDAP2, DOCK1, RANBP17, SNX13, DENND4C, HTR2B, LRRC37A4P, PUS7L, DOCK7, ZNF260, AGO2, KDM6A, RIMBP3, PDSS1P1,
WAPL, ARFGEF1, ZNF808, DDX17, RPL6P12, PCNX1, UBR2, TTC3, ATXN1, HUWE1, RAPGEF6, NOTCH2, BTBD7, PCM1, ARK2N, PLCG2, RP11-420A21.1, ZNF510, CRYBG3, CLDN20, MPDZ, RP11-225N10.3, NDUFA3P2, ERC1, CNOT6L,
TCF20, RGPD8, PBRM1, PARGP1, NBAS, DIAPH2, AP004289.1, TASOR2, PHF20L1, TTN, PDS5A, RNF213, ATP5MKP1, NCOA2, ZNF621, BMS1P1, TAS2R46, CSNK1G1, RBM33, SENP6, BLTP3B, PDS5B, EP300, STAM2, AFF1
